Set: PC-14
Species: Homo sapiens
Database: Harmonizome dataset GDSC Cell Line Gene Expression Profiles
Set type: cell line
Association: gene-cell line associations by differential expression of gene across cell lines
Measurement: gene expression by microarray

High expression (215):
GSTZ1, TMEM53, MBOAT7, AHSA1, ELOA2, ALDH3A1, NPC2, TBL3, TRIM17, TRIOBP, SNW1, SPSB3, RAB15, TSEN34, EPHX3, CLSTN3, OBSL1, TP53, CDC42BPB, GPC1, MOSPD3, GSTK1, FSTL4, POR, G6PD,
STUB1, TBC1D10B, HDLBP, PRRG2, EPN2, DECR2, LTBP3, ABCD1, SEPTIN2, AP1S1, SOX15, KLK7, ASCC1, WFDC2, LTBP2, MRPL49, YWHAE, NDUFS6, PPP4C, MINK1, SLC22A2, DNAL4, BAG5, HFE, NMB,
SLC10A3, TNK1, EMD, FBXL18, FCHO1, OBSCN, MKNK1, KLK5, MPG, CAMK2G, UBQLN2, FPGS, ZMYM1, DCAF8, IL22, IMPDH1, NTSR2, TBC1D17, CHMP1A, MUC16, STAB2, RNPEPL1, CALHM2, GALNS, MRPL28,
ELF4, PDYN, HCRTR1, PRDM12, ZG16, ATP4B, CRP, ARF5, KAT8, KCNE1, KCTD13, GNB2, KRT31, MLF2, HCFC1R1, APEX2, ANPEP, ZNHIT1, CBY1, KIAA0319, SLC25A10, SHPK, TKT, ARHGAP35, CYP2W1,
FER1L4, HSDL2, BTN1A1, EGFL7, ATPAF2, RFNG, SIRPG, ATP13A3, ZER1, GPR107, KTN1, TBX10, ANGEL1, CACNG4, PGLS, USP5, NLRP2, SULT1B1, DRC4, MNT, SEC14L2, NINJ1, TSKU, DNM1, CEACAM3,
YLPM1, KRT13, CALB2, CLEC10A, PADI1, TST, PIGQ, OTUB1, PRKAR2A, NFATC2IP, AIPL1, PSMB2, SLC12A7, EXOC3, PDX1, IRF3, INSL3, ADAMTSL4, ACBD4, CRYGB, GSTM5, PLA2G10, MAL, MTCH1, IGSF6,
ARHGAP10, ZNF688, ABCC5, LIMK1, MAPK3, SKP2, ZBED2, INS, U2AF2, TMEM134, RTN2, TFAP4, VWA1, TRPV5, WFS1, AGPAT2, NHERF2, MACROD1, NACA2, ELOVL1, OSBPL7, ALOX5, LYPLA2, SRR, VGLL1,
CYLC1, RABGAP1, ING4, FCGR3B, SCNN1D, CTDNEP1, SULT1A2, HSP90AA1, GALNT6, SSX3, ATN1, SULT1A1, MSRB1, SLC29A3, LUZP1, CCHCR1, HSD17B10, LYPD3, THOC6, NT5DC2, ADAMTS8, VAPA, CDK11A, CYP4F11, TRIM29,
CMTM8, CTDSPL, LRRC20, KLK6, CAPN1, IL12B, ANKRD2, ELL, GTF3C5, FLJ42627, UGT1A6, CDK5, AKR1D1, PLCB3, BCL7C

Low expression (148):
SLC25A51 UBE2M CYB5B ZC3H14 PRPF39 SEL1L GLMN ALDH18A1 PQBP1 TCEA1 TMEM70 DNAJC3 NFKB1 PAPOLA UBE2D3 CRADD THAP1 BCOR CLK1 GFOD1 DDIT3 MON2 YY1 MRPL15 SRSF7
CSTF3 HERPUD1 FMO4 LNPEP DYRK1A KIDINS220 UTP6 GPD2 NDUFB1 SLC35D1 SHOC2 BCCIP DDX24 TRIP11 CEP83 ARMC8 SLC25A28 AGGF1 CCNJ PSMC1 TBX19 PRKAB1 NEO1 CGRRF1 GAS7
RRN3 RNF139 COPS4 RPGR KIF1A POLR3C CPQ PDSS1 TINF2 ZBTB17 GFM1 LAMTOR3 ATP6V1H ASNSD1 TUBGCP5 MID1IP1 ID2 ARMC1 POGK PPP2CA ZDHHC17 ZC3H15 PGGT1B SIRT1 PPP4R3A
UTP3 NGLY1 MICAL3 ABL2 DDX1 CTR9 TMPRSS15 BAG1 YIPF5 MARCHF7 MAP1LC3B NXPE3 AASDHPPT CILK1 LIG3 TAF9 SERPINA1 SGCB ZNF8 USP15 INTS12 AKAP11 TERF2IP TTC13 ARL2BP
DDX5 RCHY1 RIOK2 SCAF8 PMS1 WDR12 WARS1 MSTO1 POLI SSB UBE2L3 CHST7 NUDT21 SCFD1 SATL1 RNF14 WDR47 CDH10 WDR73 CCNT2 TMX4 NUP54 NCALD YTHDF3 GOLGA7
RPP14 SLC35B1 DNAJC1 SNRK DOCK4 LSM1 RB1CC1 BTBD1 SNAPC3 RTCA TAF13 STRN3 VPS33A GOT1 FOXN3 MZF1 H4C8 CHIC2 CHRNA6 TRAPPC8 RIF1 SLC8A1 DUSP12
